myosin VI complex
Caenorhabditis elegans, Gene Ontology annotations

A myosin complex containing one or more class VI myosin heavy chains and associated light chains. Myosin VI has a single IQ motif in the neck and a tail region with a coiled coil domain followed by a unique globular domain; a unique insertion that enables myosin VI to move towards the pointed or minus end of actin filaments.

Identifier: GO:0031476
Parent terms: is a unconventional myosin complex
Aspect: cellular component
Evidence codes: TAS traceable author statement

Genes annotated directly (1):
- hum-6 (Unconventional myosin heavy chain 6): part of, TAS PMID:9325109
